# NIPBL (NIPBL cohesin loading factor) (part 4 of 7)

Organism: Homo sapiens
Source: GTRD 20.06
Method: at least one ChIP-seq meta-cluster of the factor in the promoter, -1000 to +100 bp from the transcription start site

Bound genes, continued:
LAP3, BOP1, CPLANE1, THAP5, ENSG00000259053, MED4, RN7SL564P, ZNF790-AS1, TMPRSS11A, SF3A1, ADAT2, PGM5P2, RAB23, MMP15, AC090826.2, ENSG00000225082, ENSG00000267282, KIAA1217, LOC102723834, SPATA33, SNRPD3, NRAV, ZBTB42, AL035427.1, ZBTB7A,
AC018607.1, SCAMP1, FCRL3, ZBTB1, AC137590.2, ENSG00000279257, TRAJ29, TCEANC, VAV2, C3orf38, ADAT3, SREBF2, GOLGA8A, FAAP100, SYNE3-AS1, GPR17, ADAM7, AC132872.2, ENSG00000175730, DBF4B, SLC37A1, ZNF680, POLB, MYL9, MISFA,
ZEB2-AS1, SPI1, PHF14, TMEM179B, P4HA2, IMP3, LINC02366, AC128687.2, HAS2, SLC3A2, PTMS, CIMIP5, SYCE1, AC119427.1, C1orf21, ADAR, AP4B1, SLC35D1, ARHGAP35, SELL, CEP170B, DPP7, TGS1, SLC25A12, TMEM45A,
ZNF587B, RNY3, FMNL1, AL121768.1, MIR4258, ZNF266, FAM78B, ENSG00000255139, P2RX5-TAX1BP3, AL160313.2, POP1, MT-TW, ICA1L, FLT3, KLRF1, CNTRL, TMEM230, DDX11L17, AC090115.1, TVP23B, DNAAF19, ATN1, CEP95, KPNA2, HGH1,
OCSTAMP, POC1A, ENSG00000258748, CAMK2N1, CDK11B, NRG1, ENSG00000237854, AL442128.2, PSMG3, PUS7L, ZFYVE1, RTN2, AL645608.8, PFKP, GMPPA, HERC4, ZNF2, RNU6-1177P, CD63, ENSG00000250195, CCT6P3, PCDH9, AC073133.1, PARS2, ABHD10,
SYNGR4, ANAPC7, MUC12-AS1, COX7A2L, DNAJA3, ZNF337, TMEM44, ANKUB1, UQCC4, TGFBR2, ATP5MG, ENSG00000266101, ENSG00000261303, LPIN1, TSPAN33, ENSG00000181222, NOP16, SMAD1, SHKBP1, TRPM6, AC015726.1, RNASET2, AL034548.1, PNP, TMBIM1,
ARHGAP17, ENSG00000283695, H4C11, CHCT1, AL158152.2, DAAM1, SLC16A14, ASTILCS, RIN3, LINC02268, ENSG00000265451, LINC01485, FNDC3B, DENND5B, STK32C, MAIP1, RBM25, CMTM4, MGAT1, MIR1225, GDI2, USP47, METTL15, LOC124903852, MCTS2,
ZNF652, CCNYL1, TUSC2, IGKJ1, DOC2A, UBIAD1, HMGA2, SOCS3, WDR12, HSP90B1, ZNF664, GPC2, AL691432.2, TOLLIP, AC005256.1, BIVM, ZNF600, CDK17, ENSG00000223653, FBXL9P, SNORD48, MVD, BRF1, ENSG00000249333, ENSG00000185168,
OGDH, FNDC11, TAGAP, TMEM144, DNAJB2, SSBP4, AC117383.1, MPZL2, LINC01298, IQGAP2, MIR449C, MOB4, ENSG00000211808, SMIM12, ZNF837, CHRNB4, ZMIZ2, DNAH2, FRMD6, COQ4, MAP4K5, SETBP1, AL050338.1, ITGB1BP1, HSD17B8,
SCAF11, ITGA10, ITGA9, SNORA50C, TRIM46, EMBP1, RCN1, ENSG00000228043, MBD4, DEPDC1, LEMD2, GID4, ZFP36L2, ZNF791, MTURN, PRKD3-DT, RN7SL652P, MEGF11, ENSG00000271495, XRCC5, PGAM5, KIF2C, WDCP, NCAPD3, MOAP1,
MYBPC2, OTUD6B-AS1, SHLD2, ENSG00000278388, AC009522.1, ITGB3, PRR15, ENSG00000253771, BLOC1S5, RPP38-DT, MEIKIN, GPSM3, ENSG00000272459, AP005264.4, TIGD4, DOHH, ZBBX, LOC100421259, PRKAR2A, PRRX2, A1BG, WDR18, ENSG00000260103, PANK1-AS1, ARAP2-AS1,
LRRC3-DT, PCDHGA5, ENSG00000249898, SLC16A7, SRGAP3, RNU6-559P, TUBB4B, ENSG00000234509, MAB21L4, REPS1, Z82214.1, H1-3, CDC42BPB, TRAF4, CCDC159, ARMC6, INPP5A, ANKRD9, CLCN3, ENSG00000278324, EGLN2, ZNF414, NIPA2, AL109610.1, FAM161A,
AL669970.2, H2AC12, VN1R38P, PTK6, RUMY1, SLC7A6, SLMAP, ENSG00000256417, CYTIP, BDH1, ENSG00000276609, GCC2-AS1, LAIR1, ZNF674-AS1, PPP3CB-AS1, HLA-DQB1, ENSG00000248121, AL513314.1, KAT6A, ENSG00000264070, FCF1, LOC124902769, ACOXL-AS1, GALNT7-DT, BICRA,
RIC8B, CIMAP1B, ZNF558, IL20, MYO1B, DHRS7B, PKIB, RPP25L, KLRK1-AS1, SHTN1, ENSG00000232963, CHMP1B, TMEM109, ENSG00000227376, CCDC12, ENSG00000254086, CEP152, SAC3D1, UBXN2A, SUCLG2, NDFIP2-AS1, AC128707.1, EPCAM, SLC25A27, MRPL43,
CIAO3, RRP12, LINC00870, ACP6, BTF3L4, PSME2P4, AC034102.6, ZNF331, ATP7A, PTTG1, H3P7, COL9A2, DPH5, KIFAP3, UBA1, CLSTN1, ENSG00000064489, DMXL2, ENSG00000275386, PLCB4, SESN3, ENSG00000281608, MIR4512, TPM1, FAM117B,
ENSG00000225039, MTMR10, CLDND1, ENSG00000259763, DHX30, CTIF, CEP131, RPL31P20, TMEM277P, GPC1, ACTB, DAG1, ENSG00000246898, ENSG00000248641, TRAPPC10, DGKQ, CHRAC1, LOC105369908, ENSG00000227398, CYP39A1, ENSG00000255136, ENSG00000259088, C20orf203, RPEL1, GNG7,
MIRLET7I, ANKRD6, ENSG00000261242, B3GALT6, SCG2, NAPA, TMUB2, SULT1A2, LAMTOR1, ENSG00000225914, CCDC78, SMIM36, F3, ARL2, LINC02090, C11orf68, MAGED2, ENSG00000229388, GTPBP3, LEF1, PUS1, TSEN34, DDX5, MAGEF1, TSPOAP1-AS1,
ENSG00000251026, ENSG00000214759, METTL4, MAK, LPAR2, REELD1, OPRM1, LNCTAM34A, TBC1D10B, KIFC3, CDK5R1, PDGFA, USP11, ZSWIM8, ST7L, KDM2B, KBTBD11-AS1, STAT4, HNRNPU, GRTP1, FXYD6, LEPR, GNAL, ENSG00000279016, ATF7IP,
KCTD21-AS1, ENSG00000272205, KCNMB3, AP001107.5, IAH1, RIPK4, FAM24A, GTF2IRD1, RPLP2P4, TMCC1, SH3BP4, IL2RA, ENSG00000235910, PTPRF, SAFB, ZNF780B, METTL18, GNB1-DT, RPL6, ANTKMT, SANBR, C6orf136, MPDU1-AS1, ZNF48, CBX6,
ENSG00000277460, DHFR2, SCRN2, KIF11, NEU3, NT5C3B, TCP11L1, ATP5ME, LOXL1, MAML3, ENSG00000233891, RN7SL456P, ZNF460-AS1, RNF157-AS1, VIPR1, ENSG00000261514, FCRL3-AS1, Z82244.2, PIGF, FBXO33, ANP32B, TRAK2, ENSG00000277986, IMPACT, AL109614.1,
URB2, CACNA2D1, NPR1, ERAL1, ENSG00000260092, CYTH1, MRPS21, TGOLN2, ENSG00000260618, AL161729.2, ITPKB, RNU6-966P, AC006974.1, EFNB1, ENSG00000238045, LINC01128, AAR2, SIX3-AS1, ARSD, GEMIN8, GRB2, USP16, CD38, AC068620.2, ENSG00000248996,
DHRS13, SSR1, ALPL, SEPTIN7P3, XPA, RDX, RPL7L1P10, SGTA, LRRC71, NAV1, HMOX1, DCAF6, WASHC2FP, ENSG00000249838, KHK, SUMO2, RABGGTA, ATOX1, RPS4XP14, SLC39A1, ATG13, HAGHL, CHRNA7, H2AZ2, CORO2A,
AL357078.1, ATG4B, AREG, TAPBP, KLK13, ACE, TRAV28, GSTM4, SCN1B, DKC1, ENSG00000253603, SLC35F6, GLRX, AL391069.1, MCM5, GRHPR, ZDHHC21, ENSG00000233081, TSEN15, AL390728.6, ZNF252P, RGS5, S100A13, STPG2, CD48,
KCTD13, BDP1, CDC42, IGFL4, LINC02410, POMK, PDCL, SQLE, ZNF529-AS1, RPL13AP17, RABEP1, LSR, STARD10, ZDBF2, CABCOCO1, KANK1, ABCF3, IGHV7-27, ZNF875, ZKSCAN5, SLC39A13, HAUS4, ENSG00000270367, PYGB, ATP8B1-AS1,
ZMIZ1, SLC12A6, RRM1, PPP2R5A, RNF149, NADK2, NOL10, ULBP1, ZBTB41, LPGAT1, PICART1, ENSG00000259641, UNC13A, TRAFD1, PRH1-PRR4, BAIAP2, PRAF2, POLR3E, EPB41L2, OSTC, ERCC1, PPID, ENSG00000228624, PTOV1, RHBDD1,
HPF1, SYCE2, ENSG00000267110, AC145207.6, ZNF613, IGLV7-46, TCAM1P, CCNL2, NINL, FAM133GP, COX4I1, SMUG1, TMEM143, TIAM1-AS1, LYPD1, LURAP1L, ABRAXAS1, DBR1, LSM12, DCAF15, VPS13B, ATF5, AKR1B1, LOC105372988, LINC01409,
AKAP2, SLC25A40, ZNF362, SPPL2B, PTPN14, HMGB3P21, OTUD6B, LCDR, DRC2, TRAPPC9, LINC01492, GTF3C2, CDK4, SLC6A6, RPS13, MRPL39, ENSG00000217566, ENSG00000274798, ENSG00000255921, ENSG00000224566, ACO1, NF2, ENSG00000267360, OR10H3, TAPT1,
AC078909.1, ARC, DNAJC9-AS1, ENSG00000254860, C12orf76, DLGAP1-AS6, TSHZ1, TSNAX, RASGRP2, ATG4A, BEND6, ENSG00000253384, CLU, FKBPL, KIAA0319L, PLCD3, DENND5B-AS1, MIR3928, AC135782.3, CREBZF, ANK2, METTL21A, ALDH2, NUP155, SARDH,
DUSP8, CUL5, SMARCA4, SCARB1, CHTF18, UMAD1, ENSG00000279742, LRRTM3, LINC02093, RAD21, SPOUT1, KCTD17, AP3S2, ENSG00000149443, DSTN, FOXD3, PWWP2B, AL078581.4, MLLT10P2, WDR89, MPZL3, LASP1NB, DEPDC7, RHCE, PEDS1-UBE2V1,
LINC01153, AL158817.1, AC091045.1, ENSG00000260475, ERLIN2, ABCC5-AS1, PDCD1LG2, ENGASE, DZANK1, GIPC1, CHEK2, SOX13, SNX9, ZNF785, RPS29, POLR3H, APPL1, TAB2, LOC392266, ZDHHC13, SPINT2, BFSP1, DDX17, PPP6C, AC130710.1,
ZNF675, ADD3-AS1, GUSBP1, ATXN7, ENPP1, TNS2, ENSG00000273674, AC120024.1, AC009127.1, NUP54, TMEM9, TTBK2, GLMN, ZNF251, DNAJC7, DNAJB12, MYL5, ZFHX3, UNG, RAET1G, SUGT1-DT, PRKCQ, MT2A, ENSG00000249970, CD74,
IQUB, LARP7, SYTL4, ZNF224, ENSG00000272410, ENSG00000206828, TMEM184B, MIR3667HG, YWHAH, ARHGAP33, TRUB2, DSE, AKAP7, FKBP1B, DCBLD2, LINC01895, MRPL22, SIX4, TYW3, C2CD5, ACP2, ZNF770, HSPA5-DT, ENSG00000226840, SNHG19,
RNU2-17P, FIGNL1, LILRB1, LAMTOR2, NAP1L1, TMEM14B-DT, CCDC18, RASA3, ENSG00000268889, STK40, ENSG00000279422, KCNAB1, MKRN1, MOCS3, AUP1, CDC5L, AARS2, RNU6ATAC32P, CD69, HAP1, ZNF138, ENSG00000268784, EIF5, GRID2IP, PRICKLE3,
FXYD7, ENSG00000255045, ENSG00000142539, CCNG2, ENSG00000269961, AC005920.4, WNT7B, AL645941.3, RASGEF1C, ZSCAN5A, TRAPPC11, TRMT61A, LINC01111, PSORS1C1, PRKCG, ENSG00000272663, LINC02851, CD151, CAPN1-AS1, ENSG00000260233, USO1, ENSG00000231991, SFRP1, AC008735.2, CALCOCO1,
INSIG2, MRPL10, DHRS1, CTBP1, LRRN2, GDF15, NQO1, PTPN22, MIR3662, C12orf75-AS1, ENAH, ALKBH3-AS1, THRAP3, ECE1, AC124276.1, AC090607.5, TSPAN19, ZCCHC2, POPDC3, ENSG00000247324, SNORA14B, CABP1-DT, PRTFDC1, CCDC88C, FURIN,
CCDC9, CHAF1A, ENSG00000260657, ZHX1-C8orf76, MIR4477A, PKMYT1, PSMD7, MBD2, RNU4-89P, SNRPD1, H2BC16P, PHKB, RNF185, MICAL3, ACADVL, KIF2A, COMMD7, RPAIN, HDDC3, CENPS-CORT, ENSG00000259003, C1QBP, CWF19L2, AEBP2, CCT4,
SNX7, POGK, MYO1B-AS1, SERINC5, MAGI1, SMG5, DNAI3, TBC1D32, SGO2, ZNF485, HMGB3, IQCH-AS1, LINGO1, JPH3, HIBCH, RNU6-316P, ENSG00000198211, ENSG00000258633, ENSG00000213605, SERPINH1, ACKR4, IRAK1BP1, RHOH, AKAP19, ENO4,
SLC26A2, ZMPSTE24, RAB9A, CNOT10, ARHGAP29, ST13, PNKP, C19orf44, CDS1, SHQ1, DCAF16, ENSG00000273998, ENSG00000279320, RBM12B, RASA1, RBL1, SSR4P1, SYNE1, ENSG00000281808, DMC1, TMEM223, CASP8AP2, CD226, EEF1A1, LINC02777,
CHM, NAXE, MAP4K3, AC008406.3, TAF4B, BRCA1, TMEM106C, MBD1, RNVU1-19, ENSG00000283623, ENSG00000260608, NRAD1, LUC7L3, LTB4R, ST6GALNAC6, NICN1, EXOSC3, FTCD, BHLHE40, VN1R57P, RN7SKP192, JPT1, ASIC1, CNOT9, ENSG00000280079,
RGS12, ENSG00000255236, WBP2, RCOR3, VTA1, PIGW, ZBTB25, LOC101928008, LINC00635, SDHAF1, ATP10D, NAV2, IRF2BP2, RHOBTB2, NCK2, SLC26A5, ATP6V0E2-AS1, ENSG00000279886, SFR1, MYH15, ENSG00000223799, CPT1A, CMAS, ENSG00000230585, NAB1,
RPS17P15, CHURC1-FNTB, RASAL2, CPSF1, ENSG00000269038, TANK, ENSG00000256171, B4GAT1, TM9SF4, STPG4, ENSG00000261711, LINC00662, AASDHPPT, AC108136.1, ASAH1, DLGAP1, GFOD2, AP002812.5, PMPCB, TRIM69, COTL1, ENSG00000242073, WDR90, LRATD2, ENSG00000244036,
ENSG00000267611, UNC5D, ARHGAP18, SLC1A2, LOC100505774, ENSG00000234076, CYP46A1, VSIR, ERI2, ARHGAP19, CEP78, AP3B1, BTLA, MYBL1, ACP7, TLCD1, ZNF669, GSDMD, CDC34, ENSG00000254536, APBA1, PRKG1-AS1, MAT2A, ENSG00000225880, XCR1,
PPM1K-DT, A1BG-AS1, ENSG00000256030, SSPN-AS1, PPP1R9A, ABCB6, DEDD, IGSF9B, FARS2, ZNF79, SERBP1, ZNF699, PRKAG1, TMEM135, SBNO1, ATPSCKMT, RPL37P25, FAM86FP, DCP2, GSE1, MUS81, TMED4, TNNI2, ENSG00000272647, UGDH-AS1,
KAT14, AC087280.2, RBM4, DNAJB4, ENSG00000271099, SLC9A2, ZDHHC18, ZNF142, ENSG00000255073, AL132801.1, LINC01132, ENSG00000223485, KLHL7, EIF4G1, AHCYL1, RNU6-198P, LINC02159, RNF32, SSB, CCDC124, PDZD8, MIR5689HG, ADAMTS6, GPR37, TTC36-AS1,
MTHFS, BIK, C2CD2L, NEU1, BRWD1, PACS2, FADS1, CFL2, IGKV5-2, AC008799.2, ENSG00000241754, PRPSAP2, RPSA, ENSG00000255513, ZNF559-ZNF177, PDGFRA, AC044849.1, TSHR, TAMM41, ATP23, CRYBA1, RN7SL198P, H6PD, TECR, OCEL1,
SLCO2A1, GTF2IRD1P1, CFAP47, RMDN2, ETFRF1, GXYLT1, SLTM, LOC124904769, RNVU1-3, IFT54, WFDC10A, PSMA2, ENSG00000280326, ENSG00000250600, ENSG00000231584, HSBP1, IL22RA1, NFE2L2, PRXL2B, AHNAK, ENSG00000269590, SIVA1, LRWD1, C7orf25, PLEKHM3,
BDKRB2, PRRG2, TUBB8P1, ENSG00000182257, MAZ, GNA15-DT, HINT3, BAP1, ENSG00000280014, KIF5A, CIAPIN1, FKBP11, ZBTB49, DDIT4-AS1, SIRPA, GTSF1, ZMYND19, NDUFB10, RPL21P25, ZFAND1, EDC4, TESMIN, AL136982.7, BCAS4, AL137230.1,
SFXN2, AC020910.5, ZNF239, AC103808.6, ELL2, SOX9, TMEM121, STAU2, DROSHA, HSPE1-MOB4, MRPL40, RAB38, AC079305.3, POLN, PKHD1L1, DUSP18, PTPN5, ENSG00000234717, JMJD6, ICE2, TMEM39A, AC108002.1, DPCD, ENSG00000256861, SPRYD3,
CFAP210, PJVK, BUD23, NUP42, CNTNAP3B, FBXO45, SGMS1, C2orf92, ENSG00000236352, ENSG00000276805, ENSG00000258230, PDK4, WDR53, NAGS, COX17, PCED1B, GTF3C5, AC084125.1, FRG2IP, ENSG00000281896, SLC16A10, SATB2, DCAF7, MRPS28, HLA-DQB1-AS1,
CAPN7, LIX1L-AS1, MIR4672, LMBRD2, APH1B, IL6R-AS1, ENSG00000272146, ATG5, SPN, PDPK1, CTCF, ENSG00000272721, ENSG00000246250, ICA1, MIR1284, CYP4V2, KRR1, TANGO6, FAM50A, AGFG1, ENSG00000280212, DLX1, TPX2, ENSG00000267452, CEP76,
Z99572.1, GPR63, AC016717.2, AC007922.1, AL356488.2, CXCL16, FAM90A1, PSD, TMEM192, PPP1R11, ENSG00000267422, SIL1, TBL2, OSBPL9P1, SDCBP2-AS1, HIGD2B, FCMR, EZH2, WDR54, SMPD4, ENSG00000244265, AL365258.1, ENSG00000223505, TFPT, METTL27,
CCDC102A, SYTL3, PRORSD1P, MIR4424, KLHL20, TSSK6, TKT, KTN1, CBX3, ENSG00000242365, BAG6, MOB3A, AC103952.1, ENSG00000262810, SLC2A4, TSC22D4, SNRNP70, AC009950.1, ACBD4, SGK1, TPM3P9, CCPG1, TSPAN4, ZBTB7C, NUDC,
MIR365A, ENSG00000270332, ZNF22-AS1, ENSG00000244301, HEATR5A, LMLN, AGBL4-IT1, SLC38A3, CNGA1, KLC4, LINC03146, ENSG00000260342, ENSG00000272853, SPAST, PAG1, ENSG00000272298, RPL7L1P8, MAP2K2, IZUMO4, LINC01348, LINC01465, FNIP1, CATSPERE, SPATA7, LOC124903372,
MRPS11, KCTD20, DYM-AS1, GLE1, CLCN2, RASA2, ZNF106, UCP2, ADCY6-DT, FBXL14, SLC25A48, RPL13P5, YIPF4, GFOD1, RIIAD1, ZFP41, FAM193A, ENSG00000275559, PKP4, ENSG00000270782, PARP14, STARD8, GNPAT, LINC00847, RPS3AP37,
UBTD1, PTDSS2, CUX1, LINC01426, ENSG00000216775, ZNF850-DT, UQCRQ, AC107081.2, ALG1L10P, ASB15-AS1, EOLA2, AC093677.2, AC245014.3, IQGAP2-AS1, ARAF, NBPF9, FLCN, HK2-DT, FPGT, GAS2L3, ENSG00000283201, TRAPPC12, RBSN, SMAD7, PLAU,
DUS2, PIGQ, C12orf56, TTC9C, AC022007.1, PLCH2, RAP2B, KDM6B, ENSG00000280317, S100A10, INTS3, SCD, WNT1, RNF157, FAM228B, ATP5F1E, NR2C1, DNASE1, MRTO4, CYRIB, SNORA21, IFT88, ENSG00000240524, NIPA1, RPUSD3,
AP000640.1, WTAP, UQCRB, CDKN2D, RCBTB1, RNU6-769P, RPL15, SIN3A, TEX30, ENSG00000271857, ENSG00000259753, ENSG00000274823, CHCHD3, ENSG00000219757, ABI1, TMC1, MIR7977, GABRB3, SNRPB, RRP7BP, ENSG00000260148, IGSF10, AC023389.1, AP001160.3, ENSG00000230400,
AC128709.1, RAPGEF3, TTC23, VAPA, ANXA3, NDUFC2-KCTD14, SNTG2, ENSG00000253227, TRA2B, DNA2, SLC38A10, AC073314.1, PFKFB4, LDHA, ENSG00000273596, RDM1, ZNF606, MRPL49P2, SSU72, OAT, RPS6P17, RNF4, ENSG00000236269, PLIN3, AC135279.4,
TENT4A, ENSG00000230021, MT-TG, EXOSC5, ENSG00000279581, ENSG00000279602, LINC01810, C1D, NAA25, TNKS, AC110285.5, MIER2, PURB, AL121890.5, FRMD3, COL1A1, CBL, RMND5B, ADA, ZNF24, PEAK1, DERL2, P2RX5, ENSG00000253618, DCST2,
RBKS, RNU6-112P, NUP43, TMC4, AC053503.5, NOL6, RHOA, AGL, ENSG00000230530, HIBADH, DTNB, PITPNA, SMARCA2, S1PR5, PARPBP, RAPGEF5, SNORA37, MTMR1, RPL7P50, RNU5D-1, TOP1MT, PRCP, BCL6B, BLMH, RNF144B,
TXN2, AC005606.2, FAM204A, SYK, AC104187.1, TXNDC5, OLFM2, MMD, RPL31P38, UBAP2L, ENSG00000245322, DGCR2, DCLK3, H2BC26, TRNAU1AP, ENSG00000236617, LRIG3, SPICE1, TLR3, LINC01098, SSRP1, RPL31P29, AL162253.1, STX6, AC007375.3,
ZMYND8, PANK4, RPL35A, RANBP3-DT, BANP, ASS1, TIMM21, AP3S1, AKAP10, AC026202.2, ENSG00000215838, TXLNB, MORN5, ACOT13, STARD13, A2M, WDTC1, GSDME, USP48, MAB21L1, ENSG00000186676, LRP8, ENSG00000261553, ZNF100, MRPL57,
GRK6, PRRC2C, CEMP1, NCOA3, ENSG00000248685, DCAF17, GNPTAB, UBXN7-AS1, TMPRSS4, GAREM2, MRFAP1L2, TAX1BP1-AS1, AL365295.1, FOCAD, NDUFV3, ZBTB5, TRIM61, RPL23AP5, ENSG00000283352, LOC100422399, TTK, CHN2, SUDS3, ENSG00000277427, MAP2K5-DT,
C1orf159, ENSG00000267022, SEC22C, EBF2, ENSG00000247903, CXXC5-AS1, AC104785.1, SUB1, RPL26P33, MEF2A, ENSG00000273189, NKX2-1, B9D2, EOLA2-DT, RNU7-143P, HEY2, HSPA9, SPTLC1P1, RPS4XP16, GSEC, DYRK3-AS1, USP32, ENSG00000267740, TOX4, RNY4P3,
MAP2K4, EDEM3, ENSG00000234680, EIF2A, MRPL37, RPL5P28, ATP5PO, COPS7A, UMPS, RLF, MIR4733, USB1, H2AZ2-DT, SRP14-DT, FAM177B, ILRUN-AS1, ENSG00000259595, ENSG00000280262, BICRA-AS2, MBD3L1, PYM1, NCF4, WIPF1, ZNF326, TCTN2,
POLH, KCTD10, AAK1, AC105137.2, NSMCE1, KCNC4-DT, CSGALNACT2-DT, ENSG00000225928, CP, ABALON, STYK1, PCM1, TASP1, MIR6080, BET1L, NKAPP1, ZNF865, PITX1-AS1, ENSG00000232022, KHDRBS1, MAGOH-DT, SAXO6, DIS3, CDCA3, KLRD1,
CPEB1-AS1, RNU6-927P, IGLV5-45, TAP1, ALOXE3, LINC01480, PHLPP2, TBCEL, ENSG00000279250, RPS27AP9, LRRC58, SELENOO, NEGR1, SND1-IT1, SNHG21, LOC105371062, ZNF446, ZFPM1, NUSAP1, DIP2B, SPG21, DHRS4L1, DENND6A-DT, MICU2, ST3GAL4,
ARL14EPL, KRT18P55, NDUFB11, PLP2, KRT18, RN7SL824P, DRC4, TSFM, GNG5, CORO1A, RNA5SP158, AC022431.1, PLEKHF1, FOCAD-AS1, PRMT1, ZNF519, GRK4, AC068295.1, PYURF, SLC7A5, ENSG00000280426, ENSG00000248668, AC011747.2, KCNA2, LINC02028,
JAML, SZT2, COQ7-DT, DNER, DDR2, CDC37L1-DT, LY9, FRAT1, SEC61G-DT, SLC25A23, TRBV30, VASN, CBX1, CERS6, ENSG00000281593, TXK, SRP68, ENSG00000260724, SRP9, BBC3, TMEM250, SLC2A13, POGLUT2, GTF2I, NFKBIB,
SBNO2, TNFRSF18, SLC41A3-AS1, ENSG00000248925, MPHOSPH9, NECTIN1, AC022916.1, TMEM238, KLHL25P1, HAUS2, THBS3, LOC100128059, LMX1B, ULK2, RNF128, NUTM1, CFAP184, CNPY3, OTX1, FRG1BP, ASNSD1, BRWD3, BMI1, NEMF, AC011840.3,
COPG2, DAZAP1, RNF121, SCAP, TMEM187, ENSG00000279809, CHN1, PROCA1, HLA-F-AS1, LACC1, PABPC1L, GPKOW, BYSL, AC068389.2, KLRC4, PPP1R15B, AL352984.1, VTRNA1-1, ZNHIT2, LAIR2, CBLN3, BMP8B, ARCN1, SLC25A21, IFI6,
REEP6, SLC25A1, PPP2R2D, LINC00304, ENSG00000259164, GATD1, CIT, CIMIP2C, DNAJC24, ZSCAN9, RNA5SP429, LINC02265, ENSG00000268790, ZNF526, RNF7, ENSG00000264545, ENSG00000271938, FAAP20, KRABD2, SLC35F2, RSPH1, DLL3, TRAJ3, STAM2, GPR107,
AC034223.1, TICAM1, GPBP1L1, ENSG00000226510, STIMATE, FANCB, ENSG00000264057, TP53INP2, DMTN, ENSG00000253919, TRAV38-2DV8, SLFN5, PARP6, SLC35B2, FZD3, FHL1P1, ZNF215, SRR, ENSG00000275674, ISL1-DT, ENSG00000279212, RAB40A, MUC20, CDK6-AS1, ENSG00000205464,
CES3, AL158211.3, C1RL-AS1, DNAJB5, ZACN, HMGCL, CDIPTOSP, AC010336.1, DKFZP434A062, WDFY4, SAMD8, HLTF, PDLIM7, MTFR2, DEK, LINC00973, NDUFB4, SEC22B, NSUN5, TEDC1, PGM2, ARID3B, AGPAT1, ENSG00000244879, FERRY3,
AC005180.2, AC010451.1, SNHG12, MRPL35, LMO7-AS1, RNU6ATAC37P, SRGAP2, ENSG00000245526, FTH1, ENSG00000272741, ERCC4, RBM27-POU4F3, WNT2B, ARHGEF18, SPCS3-AS1, RNU6-407P, LRRFIP1, VIM-AS1, C11orf24, IFT56, CD36, MFSD6, TPRG1, TTC28-AS1, DNAL1,
LRRC2-AS1, DNAJB6, ALDH1A3, ENSG00000213747, C1QTNF6, CGB2, AC016773.1, VEGFC, FAM219A, RPL13AP22, TASOR, CERK, MARCHF5, POLR1G, KNL1, ENSG00000251003, LY75-CD302, GPN1, DNASE1L3, ANKRD33B, AC104564.4, CHAC1, ARL6IP1, RPL13AP, SDF2L1,
NPSR1-AS1, IFI27L1, ENSG00000248349, AC083880.1, ENSG00000254537, ERLEC1, GATA6-AS1, JUND, MIR1289-1, ENSG00000280205, ACY3, COG7, OGFRL1, LOC102723701, LRRC46, MAPRE3, USP39, CENPF, AC027307.1, RIBC1, PER3, RFX5, TSTD2, SPCS3, IL18,
RPS20, AKR1E2, MED12, ZDHHC12, CKAP5, ANO9, FAXDC2, ATP6V1G2-DDX39B, NEXN-AS1, PAWR, PARK7, IRX5, RF02164, RNVU1-22, SH2D4A, DRC8, GLYATL1-AS1, DACT3-AS1, ENSG00000274269, ENSG00000239238, SPATA2, TRMT1, SEMA4G, EIF1P5, ENSG00000241815,
CDKN3, ARL8A, ENSG00000279369, ARHGEF5, ARHGAP40, AC142472.1, HMBS, M6PR, FAM131C, SLC15A4, TNFAIP3, BCRP2, SPEF2, SNX27, AC022113.1, ENSG00000264138, PRRC1, MCCC1, DRAM2, PBRM1, NPHP4, TSPAN1, NR2F2-AS1, LOC101927793, PARD6A,
MCTP2, ENSG00000256083, NMNAT1, GAPDHP16, ENSG00000226445, ZC3H11A, GSTA4, BAX, FAR1, SACK1A, CD81-AS1, FGD4, TRIM33, ENSG00000133961, TMX4, AL592494.2, LOC124903422, ENSG00000256917, YIF1B, TJAP1, KLHL42, ENTPD8, RUBCNL, POLR2J4, SYNJ2,
ARHGAP31-AS1, FTX, STRADA, MYCN, MRI1, LINC02683, METAP2, ARHGEF12, FADD, ZNF850, KIFC1, TENT5C, ENSG00000257767, ZNF536, MZT2A, WDFY2, ZNF561, EHMT1, ENSG00000273734, LGALS3BP, UBR4, NAGA, ZNF317, ZCCHC7, DDX59,
FGGY, GPX4, PLK1, ENSG00000249846, ENSG00000225979, MXD4, MAP3K3, TMEM35B, ERGIC3, FNIP2, RHBDD2, ENSG00000241907, BKGD, TEN1, ENSG00000259347, HMGCR, SMAD2, TRIM44, VPS9D1-AS1, MIR6821, ATP13A4, AC145285.2, MLST8, AC067930.3, KMT2E,
PSMA1, RNA5SP271, CYP3A52P, AC133065.1, TOR1AIP2, UTS2R, SLC25A53, ARMC8, ANAPC5, SNORA61, MAN1B1-DT, MAGIX, CAPRIN2, KCTD5, LYSMD2, BLOC1S5-TXNDC5, CLTA, STARD6, LAMP3, LINC02210-CRHR1, GALNS, RFPL4AP4, MIR5700, VPS13B-DT, ZNF646,
ENSG00000253917, ASH2L, ENSG00000276718, L3MBTL2, KATNA1, KIR3DX1, MCOLN1, VPS37A, ATP6V1E1, MIR4479, ENSG00000212127, CDADC1, NME9, MMACHC, ENSG00000279901, STK38, WDR11, LINC03143, P4HTM, ENSG00000235013, LOC101927572, MAP3K10, ENSG00000278144, ANKRD52, PSMB8,
ENSG00000270775, ENSG00000254363, LOC105372165, AC092944.1, LLPH, MS4A14, RIT1, IGHVII-60-1, MAPK12, RPS18, TXNRD1-AS1, AL136301.1, MTAP, ANKRD28, NT5C, ATPAF2, RPL21P5, FAM47E, LRG1, OR1AB1P, ENSG00000258957, TCF3, MT-TF, AL049780.2, NEK11,
SRSF9, HLA-V, SS18L1, ENSG00000226022, ENSG00000255507, OXA1L, ENSG00000247735, ENSG00000258179, MARCKS, SEPHS1, RNF181, LINC01273, ACOT7, SCARNA17, BABAM2, BORCS5, ENTREP2, AC046130.1, RNVU1-4, RFX1, AC135782.2, TMEM101, TOM1L2, AC010504.1, ZNF776,
AF001550.1, CARF, DNAJC19, NUDT19, SEPTIN7P1, SDF4, TBC1D22A, LINC02576, EBLN3P, RNF146, TMEM168, SASH3, ZNF397, UBA2, PCK2, RUNDC3B, SNX12, RPL13AP21, MRPL42, FOXO4, CFAP43, LYPLAL1, RAE1, LINC02615, WLS,
SLC71A3P, NPC2, LSG1, OR56A4, TRAP1, CALCOCO2, AGBL2, RNMT, CREB3L1, THEM6, ENSG00000187653, ENSG00000226200, ZFAND2A-DT, PDCD11, DENND2C, MZB1, AC093833.1, ENSG00000145391, SIM2, FAM120A, ENSG00000224670, GPR22, CLK3, CTSD, EMC1,
AC025287.2, RNF111, SPATC1, GNL1, METTL25B, GRAMD1C, HCLS1, GOLPH3, ADCY6, WDR1, HPS6, FAM86EP, ENSG00000163602, VPS54, EIF2B1, B4GALNT3, RPL7AP3, LINC00901, TMEM105, HEXD, ITGA7, TP53TG5, PNPT1, ENSG00000253912, TMEM198,
HMGN3, ITGA3, ANKRD31, DUSP11, CAMK2N2, UTP25, SMC3, SERF2, RNU12, RNF32-AS1, ENSG00000257379, CYB5R2, VPS41, MIR933, LOC124900316, ENSG00000216859, VRK2, LINC01144, GAREM1, RAG1, LCN15, ILF3-DT, RPL21P135, LOC124902280, APOBEC3C,
ADAP2, PIGB, CXCL1, SLC9C1, MED17, TTC33, RWDD3, HUWE1, GALM, USP6NL, CHD9, VPS28, GLDN, SNX33, UBXN2B, ENSG00000272446, MIR648, MR1, ENSG00000235058, RNU6-636P, NRM, PHYH, SNORA63, NIPAL1, ENSG00000261813,
ENSG00000267484, PLSCR4, AC122688.2, ITGB1-DT, RBM14, MARCHF1, ENSG00000183586, ENSG00000254185, PSMD9, ARHGAP26, TARID, PTPN4, TRIM52, HYPK, RIOK3, POLE4, DNAH12, GPR162, APBA3, ENSG00000270673, HCCS, HES1, WWTR1, TBL3, CBFB,
SVIP, TOP3A, SCYL3, CFAP299, ENSG00000273444, ENSG00000188365, GPR155, NEDD1, NUCB1, UNC119B, RMND5A, CCSER1, ARB2A, FASTKD1, AL390816.1, ADK, RNU6-904P, RTL10, PDE7A, ENSG00000197099, TTC39A, HINT2, SLC68A1, AC010761.6, SEC22A,
FEN1, AP001189.4, PCCA, AC018761.2, TCAP, CNOT1, GADL1, LACTB, AC127024.2, FAM162A, AC012615.1, IER5L, ENSG00000178596, CUL4A, PSMC1, TSPYL2, BPNT2, PHTF1, TH2LCRR, ODR4, LOC124900291, KDELR2, HNRNPL, EIF4E3, ENSG00000267426,
CLEC16A, ZBTB8A, ENSG00000258373, SNORA64, ZMYM6, DNAJC30, ENSG00000214772, LMF2, ATP13A2, ENSG00000218586, CLDN12, MIR203A, ZNF595, AC032019.2, GPR137C, NFATC2IP, TXNL1, MANEA, AMZ2P1, SFT2D1, MALT1-AS1, ENSG00000231124, CNKSR1, ABITRAM, AC068308.1,
DPYD, RXYLT1, SP1, CSRP2, USP10, NOL4L, APOBR, ENSG00000275198, AC090360.1, RANBP9, ENSG00000258256, ENSG00000257622, PPP1R1C, CTSA, AC144831.1, AKR1D1, CNP, LINC00957, ROR2, NHS, ENSG00000257800, PSMD1, RAB28, RNU6-1, AC007029.1,
HYI-AS1, SHLD1, NFU1, AP000944.1, MAP2K5, MIR6514, ENSG00000255234, ZNF506, IKZF5, HSH2D, TSPAN17, HTR7P1, NSUN4, AL354733.2, ENSG00000255439, PUM2, TMEM273, TMX1, LINC02572, TUBB, CR1L, RUNDC1, ENSG00000241456, USF2, ENSG00000196295,
ENSG00000258591, ENSG00000235361, CCNA2, SLC45A3, IGLV8-61, ENSG00000227438, ST6GALNAC4, ENSG00000256566, FARSA, LOC105375903, BRK1P2, TEX22, DENND4A, CORO7-PAM16, AC005726.5, FTSJ1, CITED4, ZFTA, SAFB2, MED7, PPP2R5E, ENSG00000236021, GRAMD1A, JADE1, MARS2,
MIR4999, AKT2, HSPA4L, AC084346.1, LINC02226, WNT16, ARF1, MIR4710, ENO1-AS1, TARBP2, ZBTB20-AS5, INAFM1, MDH2, RPS2, VPS8, MSH6, AC100778.1, IFNLR1, NDUFA7, ACLY, CCNE2, AC027031.2, NAPG, TSNAX-DISC1, ZSWIM5,
TBXAS1, EIF2AK3-DT, LINC01494, MTA3, GLUL, BRD7, BORA, TMEM255B, ZFHX3-AS1, LMNB1, CHPF, BAG2, ENSG00000259354, RNVU1-14, SNORA80B, RNF123, RPF2, PIP5K1A, ENSG00000280187, AL139099.1, CIITA, ENSG00000184220, GPR18, LBR, LINC02944,
TMEM167B-DT, ASTN2, AC006441.1, MIR4482, ENSG00000237980, LINC01124, PSAT1, LOC729732, BACE1, RNU6-1120P, KLF7, NEK5, HILPDA, MESD, LOC124901826, DIP2A, ENSG00000181135, ZSWIM1, RPL32, AC073957.2, MLEC, ZNF225, HK1, RPE, TYSND1,
ENSG00000275106, CCN3, HAT1, IDH3A, LOC339966, APMAP, RMND1, TMEM150A, RDH10, ZNF594, NUDT4, HNRNPA3P10, UBL3, ODAD3, STIM2-AS1, WWOX, AC114271.1, CZIB-DT, ZNF337-AS1, RPS4Y1, ENSG00000244239, S1PR2, P4HB, UNC79, PLIN5
